# quinone reductase (NADPH) activity

Organism: Rattus norvegicus
Source: Gene Ontology annotations
Aspect: molecular function
Evidence codes: IBA biological aspect of ancestor; IEA electronic annotation; ISO sequence orthology; ISS sequence or structural similarity

Catalysis of the reaction: 2 a quinone + NADPH + H+ = 2 a 1,4-benzosemiquinone + NADP+.

Genes annotated directly (4):
- Cryz (crystallin zeta): enables, IEA; ISS; IBA; ISO
- Adh4 (alcohol dehydrogenase 4 (class II), pi polypeptide): enables, ISO
- Vat1 (vesicle amine transport 1): enables, IEA; ISS; ISO
- Vat1l (vesicle amine transport 1-like): enables, IEA

Identifier: GO:0003960
Synonyms: NADPH:quinone reductase activity
Parent terms: is a NADPH dehydrogenase activity; is a oxidoreductase activity, acting on NAD(P)H, quinone or similar compound as acceptor
